GO term: DNA 5'-adenosine monophosphate hydrolase activity
Species: Aspergillus nidulans FGSC A4
Database: Gene Ontology annotations
Description: Catalysis of the reactions: a 5'-end adenosine-5'-diphospho-5'-2'-deoxyribonucleoside-DNA + H2O = a 5'-end 5'-phospho-2'-deoxyribonucleoside-DNA + AMP + 2 H+; and: a 5'-end adenosine-5'-diphospho-5'-ribonucleoside-2'-deoxyribonucleotide-DNA + H2O = a 5'-end 5'-phospho-ribonucleoside-2'-deoxyribonucleotide-DNA + AMP + 2 H+. Nucleophilic release of a covalently linked adenylate residue from a DNA strand, leaving a 5' phosphate terminus.
Identifier: GO:0033699
Synonyms: DNA 5'-adenylate hydrolase activity
Parent terms: is a pyrophosphatase activity
Aspect: molecular function
Evidence codes: IBA biological aspect of ancestor; IEA electronic annotation

Genes annotated directly (1):
- ANIA_02139 (DNA 5'-adenosine monophosphate hydrolase): enables, IBA; IEA
